Gene set: hsa-miR-3157-5p
Species: Homo sapiens
Database: Harmonizome dataset TargetScan Predicted Conserved microRNA Targets
Link: http://www.targetscan.org/cgi-bin/targetscan/vert_70/targetscan.cgi?mirg=hsa-miR-3157-5p
Set type: microRNA
Association: target gene-microRNA associations predicted using conserved miRNA seed sequences
Measurement: association by computational motif search

Genes (241):
CEBPE HAPSTR1 CEBPG ECPAS IKZF4 RAB3IP YPEL2 PDIK1L CPEB4 MAD2L1BP BCKDHB MARCHF5 ATXN1L VASP ARCN1 THOC2 SNAP25 IGF1R NCBP1 NFATC3 CP GPI TTC23 PEX6 CFAP97D1
ACO2 MANBAL PALD1 NAA80 KDM6A C1orf122 DPH6 IL17A EIF4G1 CHD2 AGO4 TTC33 ANK2 SPATS2L TBL1X NAPEPLD TMEM182 FSD2 CEBPB TP53INP2 MOB3B ZDHHC20 GEN1 GNA13 XKR6
CALCOCO1 ADAP2 TNFRSF21 MRPS14 SMURF1 SH3RF3 TRAF4 MVB12B SEC62 PCSK2 ENTPD1 CA5B FOXN3 BHLHE22 RAPH1 PID1 THAP4 DCLRE1B KRI1 ICAM2 FAM110B PTBP2 UFD1 CTNND1 DCLK1
SCAF8 TANC2 ZDHHC3 RHOV TCEANC2 AKT3 NACC2 COL5A2 SOS1 STK38 PIP4K2C PRKAA2 DENND5B CEP85L GRM8 MTHFSD KCTD7 ST3GAL1 RAB2B CSNK1D FZD4 SOWAHB SPATA2 EPN2 AKAIN1
SYNCRIP USP14 BLTP3A ZFP14 SRSF2 PPP1R1B AEBP2 TLCD4 ZNF853 MTX3 ZBTB11 DEFB123 FAM133B CUL5 ATXN7L3 TEX261 MRFAP1 ARID2 ARL13B C6orf89 COG5 NEK9 ADD2 HYCC2 KCNT2
USP4 LRRC57 SPIN3 CDC42SE1 GAPVD1 RBMS1 ALKBH5 OCLN RAG1 SELENOV ZDHHC9 DPP10 CNR1 LARP1 HS3ST4 KLF12 SP1 NYNRIN RAB39B IGF2BP1 NEUROG2 CDX2 BCAS1 STAG3L4 KDF1
EMCN NRARP NT5C2 CACNB2 PLEKHA6 NRP2 ACVRL1 SFN MAGED1 VTI1A MXRA8 CDC42SE2 ING3 CARHSP1 LUC7L3 ZC2HC1C POLD4 TBC1D30 JUP ITGA6 TANGO6 ABT1 ZNF740 LBH MAP3K12
ZNF236 DPYSL4 LCOR PIKFYVE RETREG3 CMTM4 SORT1 ZNF81 SLC1A4 EFEMP2 ZNRF3 PURB PIP5K1A NOVA1 ZNF609 CCBE1 KCTD2 DDX3X RMND5B FOXO4 MAP3K2 ATP1B2 UBASH3B AIF1L EMX1
ATP6V0A2 BNC2 STRN CELF6 JPH4 AFDN DIAPH1 ZNF24 BCL9L GOSR1 PAG1 TENM4 TMEM127 SCAI HIPK2 SHROOM4 GRM2 DDHD1 FRMPD4 NDUFA10 DLG2 SEC14L2 ZC3H12A DRP2 EXTL3
AFF1 GDF11 TCF4 CREB1 GRIP2 PPARGC1B ATG13 HOOK3 HUNK CDHR3 NFIX ARHGAP31 MCTP2 ZCCHC24 GGA2 ESS2
